Organism: Mus musculus
Source: miEAA, NPInter mature

microRNAs (4):
- mmu-miR-1962
- mmu-miR-3064-5p
- mmu-miR-3085-3p
- mmu-miR-485-5p

microRNA set: 4930404N11Rik
